Organism: Caenorhabditis elegans
Source: Gene Ontology annotations
Aspect: biological process
Evidence codes: IBA biological aspect of ancestor; IDA direct assay; IEA electronic annotation; IMP mutant phenotype; TAS traceable author statement

Genes annotated directly (7):
- bus-18 (Lysophosphatidylinositol acyltransferase 10): involved in, IMP PMID:20668164; IEA
- inpp-5K (Inositol polyphosphate 5-phosphatase): involved in, TAS PMID:19781942
- ipla-1 (Intracellular phospholipase A1): involved in, IDA PMID:20668164
- mtm-6 (Phosphatidylinositol-3,5-bisphosphate 3-phosphatase MTMR6;phosphatidylinositol-3,5-bisphosphate 3-phosphatase): involved in, IMP PMID:12788949
- ppk-1 (PIPK domain-containing protein): involved in, IEA
- ppk-2 (1-phosphatidylinositol-5-phosphate 4-kinase): involved in, IEA
- ppk-3 (1-phosphatidylinositol-3-phosphate 5-kinase): involved in, IEA

Genes annotated directly: involved in, IBA (5):
egl-8, plc-1, plc-2, plc-3, pll-1

Further genes annotated to more specific terms (24):
- acl-11 (Phospholipid/glycerol acyltransferase domain-containing protein)
- acl-12 (Putative 1-acyl-sn-glycerol-3-phosphate acyltransferase acl-12)
- acl-13 (Acyltransferase C-terminal domain-containing protein;Phospholipid/glycerol acyltransferase domain-containing protein)
- acl-14 (Phospholipid/glycerol acyltransferase domain-containing protein)
- acl-8 (Phospholipid/glycerol acyltransferase domain-containing protein)
- acl-9 (Phospholipid/glycerol acyltransferase domain-containing protein)
- bpnt-1 (3'(2'),5'-bisphosphate nucleotidase 1)
- bus-6 (Phosphatidylinositol-4,5-bisphosphate 4-phosphatase)
- figo-1 (SAC domain-containing protein)
- gpap-1 (Putative inositol monophosphatase 3)
- inpp-1 (Inositol polyphosphate-related phosphatase domain-containing protein)
- ipp-5 (inositol-polyphosphate 5-phosphatase;putative type I inositol 1,4,5-trisphosphate 5-phosphatase)
- mboa-7 (Membrane-bound acylglycerophosphatidylinositol O-acyltransferase mboa-7)
- mtm-1 (Phosphatidylinositol-3,5-bisphosphate 3-phosphatase mtm-1)
- mtm-3 (Phosphatidylinositol-3,5-bisphosphate 3-phosphatase MTMR3)
- mtm-9 (Myotubularin-related protein 9)
- ocrl-1 (Rho-GAP domain-containing protein)
- pipp-4P (Phosphatidylinositol-4,5-bisphosphate 4-phosphatase)
- pisy-1 (CDP-diacylglycerol--inositol 3-phosphatidyltransferase)
- sac-2 (Inositol phosphatase domain-containing protein;SAC domain-containing protein)
- sacm-1L (Phosphatidylinositol-3-phosphatase SAC1)
- ttx-7 (Inositol monophosphatase ttx-7)
- unc-26 (Synaptojanin)
- vacl-14 (Protein VAC14 homolog)

GO term: phosphatidylinositol metabolic process
The chemical reactions and pathways involving phosphatidylinositol, any glycophospholipid in which a sn-glycerol 3-phosphate residue is esterified to the 1-hydroxyl group of 1D-myo-inositol.
Identifier: GO:0046488
Synonyms: phosphatidylinositol metabolism; phosphoinositide metabolic process; phosphoinositide metabolism; PtdIns metabolic process; PtdIns metabolism
Parent terms: is a glycerophospholipid metabolic process
Child terms with annotated genes: phosphatidylinositol biosynthetic process (3); phosphatidylinositol catabolic process (1); phosphatidylinositol acyl-chain remodeling (7); phosphatidylinositol dephosphorylation (17)
